Microtus liechtensteini: curated Gene Ontology annotations
Source: UniProt-GOA
Evidence codes: ISS sequence or structural similarity

mitochondrial inner membrane (cellular component, GO:0005743)
- MT-CYB (Cytochrome b): located in, ISS
